rectal benign neoplasm
Danio rerio, Alliance of Genome Resources disease annotations

An intestinal benign neoplasm located in the rectum.

Identifier: DOID:1984
Synonyms: neoplasm of rectum; rectal neoplasm; rectal neoplasms; rectal tumor; rectal tumors; rectum neoplasm
Parent terms: is a intestinal benign neoplasm; is a Colorectal Neoplasms
Evidence codes: IEA electronic annotation

Associated genes (9):
- fosaa (Fos proto-oncogene, AP-1 transcription factor subunit a): marker via orthology, IEA based on FOS (Hsa)
- mapk8a (mitogen-activated protein kinase 8a): implicated via orthology, IEA based on MAPK8 (Hsa)
- mthfr (methylenetetrahydrofolate reductase (NAD(P)H)): implicated via orthology, IEA based on MTHFR (Hsa)
- wrap53 (WD repeat containing, antisense to TP53): marker via orthology, IEA based on WRAP53 (Hsa)
- pmepa1 (prostate transmembrane protein, androgen induced 1): marker via orthology, IEA based on PMEPA1 (Hsa)
- fosab (Fos proto-oncogene, AP-1 transcription factor subunit b): marker via orthology, IEA based on FOS (Hsa)
- pik3ca (phosphatidylinositol-4,5-bisphosphate 3-kinase, catalytic subunit alpha): implicated via orthology, IEA based on PIK3CA (Hsa)
- mapk8b (mitogen-activated protein kinase 8b): implicated via orthology, IEA based on MAPK8 (Hsa)
- pik3cb (phosphatidylinositol-4,5-bisphosphate 3-kinase, catalytic subunit beta): marker via orthology, IEA based on PIK3CB (Hsa)
